GO term: NAD+-protein mono-ADP-ribosyltransferase activity
Species: Danio rerio
Database: Gene Ontology annotations
Description: Catalysis of the reaction: amino acyl-[protein] + NAD+ = H+ + (ADP-D-ribosyl)-amino acyl-[protein] + nicotinamide.
Identifier: GO:1990404
Synonyms: protein ADP-ribosylase activity; protein mono-ADP-ribosyltransferase activity
Parent terms: is a pentosyltransferase activity; is a catalytic activity, acting on a protein
Child terms with annotated genes: NAD+-protein-arginine ADP-ribosyltransferase activity (4); NAD+-protein-serine ADP-ribosyltransferase activity (1); NAD+-protein-aspartate ADP-ribosyltransferase activity (2); NAD+-protein-glutamate ADP-ribosyltransferase activity (2); NAD+-protein-tyrosine ADP-ribosyltransferase activity (1); NAD+-protein-histidine ADP-ribosyltransferase activity (1)
Aspect: molecular function
Evidence codes: IBA biological aspect of ancestor; IDA direct assay; ISS sequence or structural similarity

Genes annotated directly (1):
- parp1 (poly (ADP-ribose) polymerase 1): enables, IDA PMID:34798058; ISS

Genes annotated directly: enables, IBA (4):
- parp12a (poly (ADP-ribose) polymerase family, member 12a)
- parp12b (poly (ADP-ribose) polymerase family, member 12b)
- si:ch73-252i11.1 (si:ch73-252i11.1)
- tiparp (TCDD-inducible poly(ADP-ribose) polymerase)

Further genes annotated to more specific terms (5):
zmp:0000000997, parp2, si:ch211-51i16.1, si:ch211-145b13.6, art4
